Gene set: Prader-Willi syndrome
Species: Homo sapiens
Database: Enrichr library Rare Diseases GeneRIF Gene Lists
Set type: genes associated with a disease
Resource: https://www.ncbi.nlm.nih.gov/gene/about-generif

Genes (77):
- ACADS (acyl-CoA dehydrogenase short chain)
- ADIPOQ (adiponectin, C1Q and collagen domain containing)
- AR (androgen receptor)
- ARID4A (AT-rich interaction domain 4A)
- ATP10A (ATPase phospholipid transporting 10A (putative))
- ATXN2 (ataxin 2)
- BDNF (brain derived neurotrophic factor)
- C3 (complement C3)
- C9orf72 (C9orf72-SMCR8 complex subunit)
- CHRNA7 (cholinergic receptor nicotinic alpha 7 subunit)
- CYFIP1 (cytoplasmic FMR1 interacting protein 1)
- DEAF1 (DEAF1 transcription factor)
- DIO3 (iodothyronine deiodinase 3)
- DLK1 (delta like non-canonical Notch ligand 1)
- EBF3 (EBF transcription factor 3)
- FNDC5 (fibronectin type III domain containing 5)
- GABRB3 (gamma-aminobutyric acid type A receptor subunit beta3)
- GABRG3 (gamma-aminobutyric acid type A receptor subunit gamma3)
- GALNT17 (polypeptide N-acetylgalactosaminyltransferase 17)
- GCG (glucagon)
- GH1 (growth hormone 1)
- GHR (growth hormone receptor)
- GHRL (ghrelin and obestatin prepropeptide)
- H19 (H19 imprinted maternally expressed transcript)
- HCRT (hypocretin neuropeptide precursor)
- HTR2C (5-hydroxytryptamine receptor 2C)
- IGF2 (insulin like growth factor 2)
- INSL3 (insulin like 3)
- IQSEC2 (IQ motif and Sec7 domain ArfGEF 2)
- LEP (leptin)
- LEPR (leptin receptor)
- MAGED1 (MAGE family member D1)
- MAGEL2 (MAGE family member L2)
- MBD5 (methyl-CpG binding domain protein 5)
- MECP2 (methyl-CpG binding protein 2)
- MIEF2 (mitochondrial elongation factor 2)
- MKRN3 (makorin ring finger protein 3)
- MRAP2 (melanocortin 2 receptor accessory protein 2)
- NDN (necdin, MAGE family member)
- NF1 (neurofibromin 1)
- NIPA1 (NIPA magnesium transporter 1)
- NIPA2 (NIPA magnesium transporter 2)
- NIPAL3 (NIPA like domain containing 3)
- NPAP1 (nuclear pore associated protein 1)
- NSMCE3 (NSE3 component of SMC5/6 complex)
- NTRK1 (neurotrophic receptor tyrosine kinase 1)
- NTS (neurotensin)
- OXT (oxytocin/neurophysin I prepropeptide)
- PCSK1 (proprotein convertase subtilisin/kexin type 1)
- PDPN (podoplanin)
- PON1 (paraoxonase 1)
- POU5F1 (POU class 5 homeobox 1)
- PRDM9 (PR/SET domain 9)
- PWAR5 (Prader Willi/Angelman region RNA 5)
- PWRN1 (Prader-Willi region non-protein coding RNA 1)
- PYY (peptide YY)
- RAI1 (retinoic acid induced 1)
- RYR3 (ryanodine receptor 3)
- SETDB1 (SET domain bifurcated histone lysine methyltransferase 1)
- SHANK3 (SH3 and multiple ankyrin repeat domains 3)
- SIM1 (SIM bHLH transcription factor 1)
- SNHG14 (small nucleolar RNA host gene 14)
- SNORD115-1 (small nucleolar RNA, C/D box 115-1)
- SNORD116-1 (small nucleolar RNA, C/D box 116-1)
- SNORD116-19 (small nucleolar RNA, C/D box 116-19)
- SNRPB (small nuclear ribonucleoprotein polypeptides B and B1)
- SNRPN (small nuclear ribonucleoprotein polypeptide N)
- SNURF (SNRPN upstream open reading frame)
- SPART (spartin)
- SPAST (spastin)
- TCF4 (transcription factor 4)
- TNFRSF1B (TNF receptor superfamily member 1B)
- TPH2 (tryptophan hydroxylase 2)
- TRAPPC9 (trafficking protein particle complex subunit 9)
- TSPY1 (testis specific protein Y-linked 1)
- TUBGCP5 (tubulin gamma complex component 5)
- UBE3A (ubiquitin protein ligase E3A)
